Organism: Macaca mulatta
Source: Gene Ontology annotations
Aspect: biological process
Evidence codes: IEA electronic annotation

Genes annotated directly (1):
- GTF2B: involved in, IEA

Further genes annotated to more specific terms (4):
CCNT2, DHX9, MON1B, USF1

GO term: viral transcription
The process by which a viral genome, or part of a viral genome, is transcribed within the host cell.
Identifier: GO:0019083
Parent terms: is a viral process; part of viral gene expression
Child terms with annotated genes: early viral transcription (2); late viral transcription (3); DNA-templated viral transcription (1)
